microRNA: hsa-miR-519b-5p
Species: Homo sapiens
Database: DIANA-TarBase v9

Targets supported by HITS-CLIP (3):
SLC22A7, ARPC5, PSMB3
